regulation of vasoconstriction
Homo sapiens, Harmonizome dataset GO Biological Process Annotations 2025

Any process that modulates the frequency, rate or extent of reductions in the diameter of blood vessels. (Gene Ontology, GO_0019229)

Link: http://amigo.geneontology.org/amigo/term/GO:0019229
Set type: biological process
Association: gene-biological process associations from curated gene annotations
Measurement: association by literature curation

Genes (31):
- BMPR2 (bone morphogenetic protein receptor type 2)
- FGG (fibrinogen gamma chain)
- ADRA1D (adrenoceptor alpha 1D)
- ZDHHC21 (zDHHC palmitoyltransferase 21)
- AVPR1B (arginine vasopressin receptor 1B)
- KCNMB3 (potassium calcium-activated channel subfamily M regulatory beta subunit 3)
- AVPR2 (arginine vasopressin receptor 2)
- OXTR (oxytocin receptor)
- KCNMB4 (potassium calcium-activated channel subfamily M regulatory beta subunit 4)
- TRPM4 (transient receptor potential cation channel subfamily M member 4)
- CAV1 (caveolin 1)
- ITGA4 (integrin subunit alpha 4)
- FGB (fibrinogen beta chain)
- PER2 (period circadian regulator 2)
- TBXA2R (thromboxane A2 receptor)
- ITGA9 (integrin subunit alpha 9)
- ITGB1 (integrin subunit beta 1)
- AGTR1 (angiotensin II receptor type 1)
- ADRA1A (adrenoceptor alpha 1A)
- ATP2B1 (ATPase plasma membrane Ca2+ transporting 1)
- F2R (coagulation factor II thrombin receptor)
- ECE1 (endothelin converting enzyme 1)
- ACE (angiotensin I converting enzyme)
- SVEP1 (sushi, von Willebrand factor type A, EGF and pentraxin domain containing 1)
- ADM (adrenomedullin)
- BDKRB2 (bradykinin receptor B2)
- AVPR1A (arginine vasopressin receptor 1A)
- AGXT (alanine--glyoxylate aminotransferase)
- SMTNL1 (smoothelin like 1)
- FGA (fibrinogen alpha chain)
- ACE2 (angiotensin converting enzyme 2)
